Organism: Homo sapiens
Source: Enrichr library Orphanet Augmented 2021
Set type: genes associated with a disease
Resource: http://www.orphadata.org/

Genes (101):
- LARP4 (La ribonucleoprotein 4)
- FNDC3A (fibronectin type III domain containing 3A)
- MBTPS2 (membrane bound transcription factor peptidase, site 2)
- ATP7B (ATPase copper transporting beta)
- TRIM24 (tripartite motif containing 24)
- MED14 (mediator complex subunit 14)
- CANX (calnexin)
- PANK1 (pantothenate kinase 1)
- LAMC1 (laminin subunit gamma 1)
- SEMA4G (semaphorin 4G)
- NLN (neurolysin)
- IGF2BP1 (insulin like growth factor 2 mRNA binding protein 1)
- FZD5 (frizzled class receptor 5)
- FKTN (fukutin)
- GTF3C3 (general transcription factor IIIC subunit 3)
- FBXO30 (F-box protein 30)
- GAS2L3 (growth arrest specific 2 like 3)
- ALS2 (alsin Rho guanine nucleotide exchange factor ALS2)
- ZKSCAN2 (zinc finger with KRAB and SCAN domains 2)
- CCNJ (cyclin J)
- GPAM (glycerol-3-phosphate acyltransferase, mitochondrial)
- ARL5B (ARF like GTPase 5B)
- ATL2 (atlastin GTPase 2)
- PRR14L (proline rich 14 like)
- GGCX (gamma-glutamyl carboxylase)
- IPO7 (importin 7)
- RAPH1 (Ras association (RalGDS/AF-6) and pleckstrin homology domains 1)
- KCTD3 (potassium channel tetramerization domain containing 3)
- CLTC (clathrin heavy chain)
- UNC13B (unc-13 homolog B)
- ERLIN2 (ER lipid raft associated 2)
- USO1 (USO1 vesicle transport factor)
- UGGT1 (UDP-glucose glycoprotein glucosyltransferase 1)
- QSER1 (glutamine and serine rich 1)
- LGR4 (leucine rich repeat containing G protein-coupled receptor 4)
- VPS54 (VPS54 subunit of GARP complex)
- ANKRD50 (ankyrin repeat domain 50)
- ZBTB39 (zinc finger and BTB domain containing 39)
- MIB1 (MIB E3 ubiquitin protein ligase 1)
- XYLB (xylulokinase)
- AFF4 (ALF transcription elongation factor 4)
- HSD17B4 (hydroxysteroid 17-beta dehydrogenase 4)
- CLCN5 (Cl-/H+ antiporter 5)
- HS2ST1 (heparan sulfate 2-O-sulfotransferase 1)
- PLEKHA8 (pleckstrin homology domain containing A8)
- HMGCR (3-hydroxy-3-methylglutaryl-CoA reductase)
- ENTPD7 (ectonucleoside triphosphate diphosphohydrolase 7)
- LRP6 (LDL receptor related protein 6)
- CLDN12 (claudin 12)
- ANGPTL3 (angiopoietin like 3)
- SOCS6 (suppressor of cytokine signaling 6)
- IGF2R (insulin like growth factor 2 receptor)
- WDFY3 (WD repeat and FYVE domain containing 3)
- FNIP2 (folliculin interacting protein 2)
- MAP4K3 (mitogen-activated protein kinase kinase kinase kinase 3)
- AMER1 (APC membrane recruitment protein 1)
- ATRN (attractin)
- SLC19A2 (solute carrier family 19 member 2)
- SMARCAD1 (SNF2 related chromatin remodeling ATPase with DExD box 1)
- EPB41L5 (erythrocyte membrane protein band 4.1 like 5)
- IDH1 (isocitrate dehydrogenase (NADP(+)) 1)
- SCARB2 (scavenger receptor class B member 2)
- JADE3 (jade family PHD finger 3)
- NDUFS1 (NADH:ubiquinone oxidoreductase core subunit S1)
- FARP2 (FERM, ARH/RhoGEF and pleckstrin domain protein 2)
- GXYLT1 (glucoside xylosyltransferase 1)
- SLC25A13 (solute carrier family 25 member 13)
- TNPO1 (transportin 1)
- PGM3 (phosphoglucomutase 3)
- ZCCHC14 (zinc finger CCHC-type containing 14)
- ZNF697 (zinc finger protein 697)
- OCRL (OCRL inositol polyphosphate-5-phosphatase)
- HECTD1 (HECT domain E3 ubiquitin protein ligase 1)
- PIK3C2A (phosphatidylinositol-4-phosphate 3-kinase catalytic subunit type 2 alpha)
- IBTK (inhibitor of Bruton tyrosine kinase)
- HACD3 (3-hydroxyacyl-CoA dehydratase 3)
- SLC31A1 (solute carrier family 31 member 1)
- PNPLA3 (patatin like domain 3, 1-acylglycerol-3-phosphate O-acyltransferase)
- HMGCS1 (3-hydroxy-3-methylglutaryl-CoA synthase 1)
- UBTD2 (ubiquitin domain containing 2)
- FRRS1 (ferric chelate reductase 1)
- SLC35F5 (solute carrier family 35 member F5)
- NHSL1 (NHS like 1)
- SLC30A6 (solute carrier family 30 member 6)
- SPAG9 (sperm associated antigen 9)
- ACVR2B (activin A receptor type 2B)
- ZFYVE16 (zinc finger FYVE-type containing 16)
- WWC2 (WW and C2 domain containing 2)
- SEC24A (SEC24 homolog A, COPII component)
- LRPPRC (leucine rich pentatricopeptide repeat containing)
- MIER3 (MIER family member 3)
- PCYOX1 (prenylcysteine oxidase 1)
- ELMOD2 (ELMO domain containing 2)
- ZMYM4 (zinc finger MYM-type containing 4)
- PANK3 (pantothenate kinase 3)
- USP9X (ubiquitin specific peptidase 9 X-linked)
- CTNND1 (catenin delta 1)
- ITSN1 (intersectin 1)
- SELENOI (selenoprotein I)
- IREB2 (iron responsive element binding protein 2)
- ATP13A3 (ATPase 13A3)

Set: Dent disease type 1 ORPHA:93622
